Organism: Xenopus tropicalis
Source: Gene Ontology annotations
Aspect: cellular component
Evidence codes: IBA biological aspect of ancestor; IEA electronic annotation; ISS sequence or structural similarity

Genes annotated directly (8):
- abitram (actin binding transcription modulator): located in, ISS; IEA | is active in, IBA
- acta1 (actin, alpha 1, skeletal muscle): located in, ISS (part of mesenchymal stem cell)
- acta2 (actin alpha 2, smooth muscle): located in, ISS (part of mesenchymal stem cell)
- actc1 (actin, alpha, cardiac muscle 1): located in, ISS (part of mesenchymal stem cell)
- actn1 (actinin alpha 1): located in, ISS
- MGC75582 (MGC75582, possible similarity to act2): located in, ISS (part of mesenchymal stem cell)
- sh3rf1 (SH3 domain containing ring finger 1): located in, ISS; IEA
- tesc (tescalcin): located in, ISS; IEA

Genes annotated directly: located in, IEA (31):
- cdc42bpa (CDC42 binding protein kinase alpha)
- cdc42bpb (CDC42 binding protein kinase beta)
- cdc42bpg (CDC42 binding protein kinase gamma)
- dgkz (diacylglycerol kinase, zeta)
- enah (ENAH, actin regulator)
- evl (Enah/Vasp-like)
- gsn (gelsolin)
- ilk (integrin linked kinase)
- inppl1a (inositol polyphosphate phosphatase-like 1a)
- itgb1 (integrin subunit beta 1)
- itsn1 (intersectin 1)
- kitlg (KIT ligand)
- LOC100496658 (1-phosphatidylinositol 4,5-bisphosphate phosphodiesterase gamma-1)
- nrbp1 (nuclear receptor binding protein 1)
- palld (palladin, cytoskeletal associated protein)
- pdlim4 (PDZ and LIM domain 4)
- phactr4 (phosphatase and actin regulator 4)
- pkn2 (protein kinase N2)
- plce1 (phospholipase C epsilon 1)
- plcg1 (phospholipase C gamma 1)
- podxl (podocalyxin like)
- pstpip1 (proline-serine-threonine phosphatase interacting protein 1)
- ptk2b (protein tyrosine kinase 2 beta)
- rock1 (Rho-associated, coiled-coil containing protein kinase 1)
- scrib (scribbled planar cell polarity protein)
- sh3rf3 (SH3 domain containing ring finger 3)
- shtn1 (shootin 1)
- snx1 (sorting nexin 1)
- snx2 (sorting nexin 2)
- stmn2 (stathmin 2)
- swap70 (switching B cell complex subunit SWAP70)

Genes annotated directly: located in, IEA | is active in, IBA (8):
abi1, abi2, arhgef6, arhgef7, cttn, dbnl, itgb1bp1, vil1

Genes annotated directly: is active in, IBA (18):
abi3, amot, arhgap31, carmil1, carmil3, cdh2, coro1a, coro1c, dbn1, fscn1, LOC100491722, LOC100498550, LOC101734770, myo9b, parvb, wasf1, wasf2, wasf3

Further genes annotated to more specific terms (7):
- antxr1 (ANTXR cell adhesion molecule 1)
- antxrl (ANTXR like)
- dpp4 (dipeptidyl-peptidase 4)
- fap (fibroblast activation protein alpha)
- itgb3 (integrin subunit beta 3)
- nckap1 (NCK-associated protein 1)
- vasp (vasodilator stimulated phosphoprotein)

GO term: lamellipodium
A thin sheetlike process extended by the leading edge of a migrating cell or extending cell process; contains a dense meshwork of actin filaments.
Identifier: GO:0030027
Parent terms: is a plasma membrane bounded cell projection; part of cell leading edge
Child terms with annotated genes: lamellipodium membrane (7)
